# CCDC169-SOHLH2 (CCDC169-SOHLH2 readthrough)

Organism: Homo sapiens
Source: ChEA3 tissue library, ovary
Content: genes co-expressed with the factor in samples of this tissue

Co-expressed genes (299):
OR2G2, OR56B3P, FAM231C, OR9G1, FBXO39, CYP2A7P1, TBC1D3P4, RP11-507K13.4, DEFA5, RP11-459D20.1, RPL12P3, MTND5P13, ACTR3BP3, VN1R38P, MTND5P9, RP11-505K9.3, MRPL50P1, RBPJP6, ATP5F1AP8, ASCL4, RP11-228G3.1, RNF2P1, RP11-701I24.1, AHSP, AC007238.1,
FAM231A, TRBV7-6, HNRNPA1P45, RP11-313H3.1, AC074367.1, NAT16, LOC102723475, MTCO3P43, LMO7DN, RP11-274B18.3, SLC25A18P1, POLR3DP1, PTH, OR4S1, RP11-25H11.1, OR8G1, AC073869.2, RPL32P33, OR6U2P, HMGN2P17, RP11-344E13.1, RP11-81A1.8, DTHD1, PDCD5P1, UPF3AP1,
MAGEA7P, NDUFA5P12, LAIR2, RP11-289A15.1, OR2B2, HMGB1P37, SUPT16HP1, P2RY4, LINC02210, ATE1, RP11-180P8.4, RPL7P39, FOXE3, RAP1GAP, SULT6B1, RP11-16E18.1, TRAPPC2P2, KRTAP13-2, GAS2L2, AF238378.7, STRIP1, ZFPM2, PCDHGB7, ABCG4, PLEKHH2,
SNX18P10, COL22A1, CTD-2649C14.1, RP11-533K11.1, RP11-355K23B.1, RP11-368N21.1, OR1C1, SLC6A17, LYPD4, HCN4, THA1P, RNF113A, TEX35, PTGER3, MTATP6P26, DRP2, ACTR1A, CCDC81, ZNF345, CTSLP2, RP11-438E8.2, TBC1D29P, ALAS2, RP11-632C17__A.1, AGAP14P,
STK25P1, AKAP17BP, RP11-126O22.10, RP11-345F18.1, GIPC3, MCF2L2, MED15, DCDC2C, SLC25A38P1, SPRYD7, EGFL8, TRGV5P, AC013429.4, LIPT2, RBMX2P3, RPL9P28, RP11-529J17.3, JADE3, PASD1, AC006987.4, MTND3P1, GOLGA8K, RP1-319M7.2, NRN1L, RP11-75A9.3,
MTCYBP29, XPO7, ZNF79, PCDH15, TATDN3, HBG2, BTBD8, USP29, RP11-60C6.5, DYDC1, MARK2P15, RP11-126O22.3, RGS18, XAGE3, RP11-231N9.1, AC090954.5, IGKV2OR22-4, OR2A2, RP11-728K20.1, RP11-144L1.8, RP11-1137G4.4, LL22NC03-80A10.6, RP11-181C21.4, PMS2, BCAS3,
RP11-281O15.5, ZFAND2B, PRKAR1AP1, TEX44, AC006116.20, PITPNM3, HEATR9, BRD10, KRTAP19-1, BX004987.1, PIGX, BRD9, DENND10P1, SLITRK3, OR2M5, RNF133, OR8U3, OR2Z1, ANTXRLP1, KRT125P, RP11-707M1.1, PRAMEF20, AC073264.10, PLGRKT, ZNF654,
CADPS, MTND1P15, TENT4B, TXNRD2, SLC13A3, ADIG, PIGBOS1, OR3A5P, TRPC7, CCDC144CP, OR1J4, FAXC, TECTA, RP11-98J23.2, SLC35G3, CHRNA2, BANF2, FAM163A, CARD18, OR5H14, RP4-801G22.3, AC005488.11, ADAM30, OR8H2, CHM,
ATP6V0CP1, IGKV1OR10-1, CTD-2518G19.1, DEFB127, BSPH1, OR7E37P, FAM74A4, CYP2A13, TRIM49B, NPIPB1P, OR5AR1, TTLL8, OR2L3, KRTAP26-1, AC108938.3, RP11-454P7.1, OR10D4P, AP000648.3, DEFB107A, ATP1A4, POM121L2, TMEM132D, OR7E15P, NWD2, ZNG1E,
OR51F1, OR2AG1, RP11-585F1.6, CH17-132F21.4, HNRNPA3P5, ZNF859P, KRT39, AP000445.2, OR4D2, GJA10, ANKRD18B, KIR2DL2, LINC02881, ANP32D, ANGPTL5, TYW1B, TIGD7, OR5M13P, SLC9B1, OR7E145P, OR6M2P, CEP170P1, ULK4P2, RASGRF2, ZNF840P,
MTCYBP3, NPIPB8, OR7E1P, OR4D1, FRG2EP, RP11-193E15.4, GPR179, OR14I1, OR1A1, OR1F2P, OR5D18, HPS6, OTOA, OR9G3P, AC009237.10, NF1P7, RGPD6, OR8K3, OR5T3, RP11-79C23.1, UMOD, OR4C4P, DEFB108E, TRIM49, LCE6A,
OR6N2, C5orf47, KIR2DP1, SMR3B, OR1D4, OR10D3, CRMP1, KIR2DL3, TAS1R2, RP11-163O19.16, RP11-56P9.4, MS4A18, GAPDHP69, CT476828.11, CT476828.22, OR56B4, SLC5A4, RP11-439M15.1, RP11-114H24.2, BMS1P9, CH17-262O2.2, SPATA19, LINC03052, INTS4P1
